Organism: Homo sapiens
Source: TFLink, small- and large-scale evidence

Targets (3906):
MICU3 PPDPF CA1 FMC1 UHRF1 PITPNM2 SLU7 TPPP3 PCSK7 UBE3D HES7 ASTE1 LETMD1 HIRA GPBP1L1 ATM TCAIM RASSF4 DMD FBXL5 VPS50 CDC20 MSH3 ADGRG6 HOXC4
RBM42 HTATIP2 TRDV2 SENP1 SPMIP6 VPS8 SFXN1 GALK1 GABBR1 LRRK2 ABHD11 PLOD2 ARAP1 RAB32 ERGIC2 PTPDC1 UQCRB FLII DOCK7 ZDHHC8 THPO CPD NIPA2 RBIS DPY19L1
STMND1 RALGDS SEC22C ERAP2 COX10 ASPM SNRPF SNAP47 HS1BP3 DACT1 UNC5C TLK2 CDKN2A MCM3AP HMGN2 EPHB4 TRHDE RICTOR SUB1 PES1 IDI1 LRRC37A3 NUP155 ATXN10 SH3BGRL3
XDH NUFIP2 PKM RPL37A NFE2L2 OVOL2 PRMT7 ST3GAL6 TRARG1 GDI1 NDE1 FAM167A CSNK2B JMJD4 OSGEP SCAND1 NXN H3-3A OPN3 POLR2A PEDS1 DGKG HSPB9 TRAIP RPH3A
MRPS16 ZNF331 TSPAN5 PPP1R27 SATB1 DLX5 ZDHHC16 C16orf95 SUPT7L NFKBIB CA5B RAB2A ZNF530 IGSF3 ATP9A PLD2 AFF4 TCF7L2 PSMF1 LIPM ENPP3 ST8SIA3 MAP2K5 ABI3BP ABCB9
LETM1 CREB5 CCDC136 MEA1 RNF215 DEK IQGAP2 RBM33 VANGL2 DPYSL3 WDR74 PARL RGS6 RBM12 TMEM54 PBX1 NDST1 RAD51AP2 CMC1 CERS6 SPAG5 TNK2 FBXO22 INTS12 PODXL
BCOR PPTC7 MYL12B ATP5PD AP4B1 AGAP3 RPRD1A CHD6 CCDC88A CEBPG CHM TSPAN9 COPS2 SPACA6 INTS13 ADRM1 GLS2 RBBP5 KMT2E PRKN GPR52 IRF1 CLCN3 PPIL2 SRSF11
SUCLG1 ISG15 CTSV OAT CSRNP2 OMG ASCC1 TSEN34 CCDC28B BTF3L4 ADAMTS19 PLCG2 SPATA20 DAAM1 GRB7 LPP SDHAF3 SLC2A14 PDCD11 USP15 AMN1 KIF9 HSPA14 ENAH ZCCHC24
WEE1 TFR2 CENPF FXR2 TUBA1B C12orf42 TAF8 METTL6 AMBRA1 MEPCE P4HTM ADCY1 UBXN6 FSAF1 RHEB LAPTM4A STX4 HIGD2B TPRKB SLC30A4 ACCS BRAP TXNDC16 FAM135A VIT
ADAMTS8 TRIM32 SIRT2 COPS7B TRIM3 OGFOD3 DNAAF5 SELENOS PAM LRP11 RDM1 NACC2 EHMT2 ERO1B PRPF40A DBX2 TINF2 RNASE4 RGS3 DMRTC2 CELF1 PLEKHG4 DENND2B MYO9A TRAF1
ZNF33A PAIP1 P4HB REEP5 GFM2 DUSP18 EIF6 FANCA GPR137C DAZAP2 EFCAB5 NICOL1 ANKRD36C ARL16 TBC1D23 ZNF438 CYP2B6 IPO13 CDH8 PTPRO ZNF541 TNNI3K EZR RBM41 ST6GALNAC5
IGKV1-6 PCSK1N DDX42 MRPS6 UBR7 SLC25A21 EXOC4 YTHDC2 DNAJC21 COX15 HACD4 DRC8 ID2 PMPCA ZBED5 ACTR1B OXR1 PIEZO1 REPS1 GATA6 STOML1 KCTD11 F8 VWA8 TMEM219
CACNA1E RGMB MT-ND4 GRPEL2 KCNJ8 MEIS1 MROH8 NTPCR OSBP2 TRPC7 SETD2 ST7 MRTFA CALU ARK2N MIF4GD PARK7 TMEM50B ACAP3 SH2B3 PNMA2 ZNF335 SYCE3 MXRA7 HOXC5
CDC37L1 NAGLU FASTKD1 CMTR1 GSTM2 ERCC1 FBXO7 SEPTIN9 ST6GAL1 SSR4 VMA12 CCT6B MFAP2 MPP2 NUDT1 LTBP3 HNRNPL IQGAP1 LOX BLOC1S1 LOXL1 SCAMP1 AMPD2 CACNA1D AP1B1
ZNF607 CNTNAP1 NPM1 AHSP GAS7 ELSPBP1 COPS6 RHOBTB1 KRT8 PRR4 ZNF575 B3GALT5 SMCHD1 ILRUN DTD1 COX20 ZNF697 GALNTL5 GPRIN2 TMPRSS11D ATG10 ADD1 RIPOR1 DELE1 FRMD5
ANKRD7 SLFNL1 STPG1 MYCBP2 GBA1 LSM2 SNX11 SLC7A6OS MCCC2 ZNF786 PLEKHG3 NME2 HS3ST4 CFAP61 NEK4 SRSF1 IFT20 CYB5B VPS18 SLC22A11 SLC1A2 CCDC137 NEUROG1 MBLAC2 RAD52
ADRA1D TRAV8-6 KLK5 CMTM3 MYO5B SASS6 ZC3H12C CCT8 LMAN2 HAUS5 MYLK FKRP ESR1 KIF20B OR51I2 ATG13 CAV2 NUTF2 CEP76 NSUN2 HPS6 CAPRIN2 CACNA2D1 GDE1 ASAH2
IRGQ AADAT DCUN1D4 PDSS1 TTLL5 TRGV1 POMGNT1 TCP11 ELF2 SF3B3 ACIN1 ST3GAL3 RAB3C DLGAP1 IL38 SMYD5 TBC1D2B DNAH6 MARVELD2 EOGT LOXL3 CAPZB GOLPH3L LYAR DLG2
CRYM ITGB3BP PHOSPHO2 ZCCHC9 PRPSAP1 DPYSL2 BZW1 RSRC2 PPT2 TAB2 KAT2A BAG3 MGME1 RLIG1 CLC PGAM4 IMMT STK10 LPAR4 MS4A8 PALM3 BRWD3 C1QTNF6 SEC13 TFF2
HUWE1 STRIP1 CDC27 ZNF33B PSMA6 KDM5B CCDC196 TSEN15 EFCAB7 ZMYND11 L3MBTL3 KTN1 SLC39A11 CCL28 CCDC33 SOD2 MECOM ANKRD12 MRPL34 CLIC1 MYPOP DDX3X ICAM5 GABRR2 MCRIP2
CATSPERE HSBP1 RIOX1 ETHE1 GEM NFKB1 ACSL3 RPF1 ODF2L C6orf52 RPL15 DTWD1 PHC2 ANXA4 PSCA UTP14A ZNF71 TSTD3P TRAPPC9 PPM1G CIART NME1 FMR1 CFH GUCA1A
ULK4 SMPD4 IRF2BP2 KLHL41 IFT38 ZNF227 UNC13C ZMPSTE24 PLAC8L1 SYT8 RBM23 CDCA7L XTBD1 POLB PTK2 PLXNB3 KLHL13 IFFO1 REXO5 PCBP2 NEK11 CD96 SMAD7 CHCHD2 ZMYND12
DHX30 KCNC3 HHIP SORCS1 UBTF FAM219A ATP2B2 CLASP1 PJA2 B4GALT3 RASGEF1B CEP104 USB1 EIF4ENIF1 SULT4A1 FLYWCH2 METTL26 DCBLD2 BOLA1 ZNF226 TRAF4 RELB BICDL1 ZNF549 CBLIF
RAB30 TEX35 TM9SF1 PLAU SLC7A8 PEX13 PLPPR1 EMID1 MARCHF7 ATIC GNS INTS5 DCLK2 HEXD SERTAD1 GSS SLC35A4 PSMA1 GRSF1 ATP6V0E2 STUB1 SPRING FNIP2 NDUFV2 IDO2
CNOT8 KLHL6 TMEM130 PARP1 ZDHHC18 CFAP119 CAPN15 TPK1 FTCDNL1 RUVBL1 KYAT3 RPGR TSPAN31 PRPH MTHFS HHIPL2 BRCA1 MOXD1 FBXL16 TRBC2 EPM2A AP5S1 ZNF768 TTC27 SLC2A12
SFXN4 WAS ADGRF3 EGR3 THOC2 SNAPC5 INTS7 EPHB6 HEXB ERCC6L2 TUBD1 OR11H6 RIPOR2 CLPX REEP3 CLIC4 BDNF DUS4L LGALS13 GPNMB ZNF566 TOR1AIP2 UBE3B GLI3 TM9SF3
JAK1 FAM174A TOM1L2 TMEM248 CDK13 OGG1 GPR161 NUP54 BACE2 TYW3 USP14 CCDC71 TRIM54 YLPM1 ARPC1A ANTKMT SYCE2 SAPCD2 CALM1 NIN DAB2 HLA-DOB NIT1 CERT1 CMSS1
IKZF2 CHRNA9 KIF3A DNAH5 SLC25A20 AGK ARRDC3 RCC1 PIGV DDHD1 BLVRA SNCG CD163L1 ARAP3 BLM TRAV1-2 MCRIP1 MRPS27 SMIM10L1 ABLIM1 PPP1CA CHN2 NTRK1 RNF183 WIZ
F13B SNX4 STAT6 KCTD18 ZNF546 PNO1 P4HA1 ATG7 ACYP2 CCNT1 MATN2 FABP7 CCPG1 GULP1 SNX7 IL17RD RANBP17 PCMTD2 MTARC1 HCFC1R1 TMEM181 CNTNAP2 EFR3A CPXCR1 SPPL2B
GINS2 EYA1 SNX5 STYXL2 ZFP1 ZMYM5 COL13A1 UCHL1 MS4A4A H2AC20 SMCO4 CRYBA2 ZNF678 ITFG1 SLC8A2 CEP162 WIF1 AUTS2 BDP1 C5orf47 FBXO46 ZSWIM8 LUC7L3 PDE6D FBLN7
POU5F1 DNAJC12 KSR2 CFAP77 ZNF23 THBS1 HBZ TNNT3 TCF4 TAP2 GCNT3 OR4K15 CYRIA MCF2L GLMN ACTMAP SULT1A1 METTL17 SPCS1 RBPMS ADA KLHL7 AHRR CACNB4 TSR1
MTF2 KSR1 MSRB2 C8orf34 CCNB2 MYEOV SLC35A5 WDR11 BRD2 NUP205 IGHV3-48 SLC25A16 SKA2 ENDOG PRKRIP1 MTARC2 HTATSF1 ZNF57 KLF16 C9orf78 POLR3GL NMRAL1 NRP1 SLC15A4 ETFA
GPR75 CSNK2A2 LRRC7 THUMPD2 ZNF17 H2BC14 PARN EMX2 PCBP3 CD247 GRIK3 SMPDL3A CFAP44 TRDJ2 BRK1 CASP8 HTR2B VBP1 ITGB5 CEP152 HSD17B4 HEMK2 XKR9 THRB APC
SCUBE2 PUSL1 MYOM2 VRK2 LRIF1 GAPVD1 RPP38 PDE7B TRIM39 CDK5RAP1 MRE11 CACNG5 RHBDF2 TPBG ARHGEF12 DNMT1 HOXC6 PDE1B CAMK1D CYP27B1 DIPK1C SRSF10 CXCL16 UFC1 SCMH1
ARHGAP22 NXF1 FAM180A PRSS36 IGF2R ZDHHC24 WWOX H3C1 STX8 OXTR DUS1L DNAJB4 PRKCH ANO10 SEPTIN11 VAMP3 COL6A5 CERS4 HORMAD2 CASK AKAP7 PROM1 LRRC41 MIPEP CDC42BPA
BST2 PSMC2 EGR1 CTDSPL2 HRAS C4orf33 ATXN2 TGM5 PHLDB2 SNF8 CASZ1 RPGRIP1 LGALS3BP SLC7A1 WDR45B TRDMT1 ELL3 BDH1 KCTD3 EPCAM TLX3 ZNF551 LMNA TSFM SRSF4
NFAT5 DCUN1D3 SLC25A45 CENPN TMEM259 RAB40B SIL1 ARNT VPS26B ALDH3A1 AJUBA PLCB2 CYP2R1 UCP2 PRKCD CABIN1 ATF3 PRDM2 C1orf159 CTNNA1 AVIL NARF TXNDC5 MAP7D1 TRAPPC13
FBXO17 HIP1 FGD4 WDR7 NSG1 AMOT VCL MTCL3 ING1 MGAM IGFBP3 AASDH ZNF34 KCTD15 CNPY4 IAH1 SPOP AGBL4 TCTA NSD2 ATRX KRT18 SLC43A3 DISC1 NMNAT1
WASHC3 CLPSL2 NRG4 LBR TMEM145 ANKRD40 POLH RAD23A KLHL32 GUCY2C NTMT1 ZNF142 TMC6 UIMC1 ACLY CDKL5 CCDC30 KLHL20 PARP16 RIOK1 FANCG RNF145 AP2A2 IRAG2 TSNARE1
JAM2 RAB5IF LHFPL5 ALPP KCNH3 SLC44A1 RNF121 WDR36 POLA1 RAB38 PPCS ZNF737 C5orf22 RPL5 ENO2 STK4 ART3 GYG1 BEGAIN SAMD11 SUN1 UBAC1 STEAP3 MBNL1 PRP4K
NF1 PCYT1A SMIM1 PPP1R15B PET100 NKTR DCAKD B3GALNT2 C6orf136 MZT2B ZNF528 BRWD1 APOF LGR5 DPP9 OR3A1 TBCK DSE ADAP2 TBCE CCDC91 TPRG1 PITX1 MBOAT2 OCLM
OSBPL10 CHD9 INTS11 MBD1 MAD2L1BP DLX2 ANKRD36B FPGT SOX15 DNTTIP2 NUDCD1 UBL3 ALDH1L1 NPNT USP11 BCS1L SFPQ PPAN COL1A1 ELP5 TRPA1 DRG2 FGFBP3 HOXA7 UBE2D3
CARS2 AKAP11 PAIP2 TENT5C AK2 TRIM55 TM7SF2 EXD2 ABI2 IDNK PAK1IP1 DMXL1 B9D1 SYT12 TKT MRPS14 GRIN2B BCL2L11 CYP4F22 SUPT4H1 PML SETD1A CRYBG3 FAM193A CALR3
RELA TMEM106A THSD4 MIEF1 CUL9 PIEZO2 NOP56 ABRAXAS1 KCNMB4 MND1 GNB2 SPAG9 FSD2 ALDH16A1 ARIH1 CPOX GLUD2 SNX6 LIMA1 ACTL6A SHC1 VAC14 PRB3 NEBL YY1AP1
SYTL1 IGLV3-21 H2BC26 H2AC11 ADAMTS3 PIH1D1 CERS2 CIAO3 LSM14B PSG4 RUFY1 PCDH17 LSM5 LOC101059915 IPO8 TEX29 KCNK1 SH3D19 ATP5PF MDH1 CLVS2 ARID3B CBFB TUBG2 ARL1
PRKD3 GLYATL1 ADGB ZMYND19 RHBDF1 TBXA2R LRRN1 GATAD2B AP4M1 NPC2 APOOL SECISBP2 GLO1 MPP1 AGPS PLP1 ZNF569 APIP RAPGEF6 PDE8A ST3GAL1 MCTP2 TMCC2 DECR1 RCAN2
C6orf89 TIGD7 GLMP SUPV3L1 EMSY MRPL17 FAM237A CAMP AMMECR1 STK32C KCTD10 DGKD ALDH6A1 CCDC24 UNC13A ITPR3 NRK SAR1A KHNYN DNM2 RCOR3 ZMYM1 SF3A1 SYNGAP1 THAP4
ERBIN CTTNBP2 MMUT ANKRD46 JAKMIP2 TRIB1 SEPTIN2 PLEKHA2 SLC46A1 RPUSD3 DMAP1 SAYSD1 GRM4 MTA2 BUB3 CCDC6 CHCHD6 DESI2 CNGA1 KNDC1 SLC16A12 NFATC2IP YWHAE FBXO10 TEX14
SCN1B FAM219B STK11IP MAST2 BCL9L FAM174B ST7L PDLIM5 RIMOC1 RIT1 CARHSP1 ATP23 UBP1 SRCIN1 C1GALT1C1L GMEB2 FBXL12 C19orf44 GRK6 CLDN16 KPNA5 C1S MED30 YRDC RFTN1
CYLD KPNA3 DCN NCOR2 PITRM1 SPRY2 FN1 BEX5 ENTPD1 HNRNPH1 PSMD12 ZC3HAV1 NDUFB9 PPP3R1 CCDC74B ADAT2 SMIM12 CUX1 SOCS1 NID1 MBD6 SNPH APBB1 CNIH4 WIPF2
LASP1 CCDC97 FABP3 RABGAP1L MAD1L1 KNL1 CDC37 SAXO6 NEO1 NUP93 UPF3B MAP4K4 H2AC14 ZDHHC23 PGBD2 PPM1D MTFR2 AKTIP LRIG2 NEMP2 VPS26C RYR3 INTS8 MRPL3 ASPSCR1
BSND BTBD6 LRRFIP2 TXLNB TRNAU1AP SLC4A8 GPRC5C NHSL1 SMNDC1 DNM1 TADA1 GPR39 C5orf34 DUSP23 MFGE8 MYBBP1A ITGB1BP1 ZNF395 SYNPO2 CLU NCAM2 VWF PURA BLZF1 ERMAP
DNAH9 ZSCAN16 JRK UQCRFS1 SGPL1 CALM2 TRAJ31 ARPIN UVSSA CATSPERD EZH1 GAB3 DRAM1 SLC25A51 MDM4 DBT TMEM52 ATP5F1C ZMYND8 NDUFC1 HACE1 DOCK2 LSP1 CALB2 VPS45
KPNB1 PYROXD1 MEF2A VEZF1 ATL2 TEP1 NBPF19 KIF24 RPS27L MYLIP GET1 CD300LF CAPN3 COA7 IST1 GSPT1 KIF14 GCNA SNX27 GPN3 TENT2 TNC TMEM209 FKBP3 PLEC
TGIF1 XPNPEP1 SLC4A1 GID4 RETREG3 PANX1 HPR IREB2 UBB CCL5 DCLRE1B NKX3-2 ADAM7 RNF11 ANKRD20A8P HCRTR2 KEAP1 TMEM229B FERRY3 HECTD1 PDZRN4 PDK3 ZNF561 HNRNPUL1 NIBAN1
LYPD4 SLC2A8 CCDC127 SIAH1 MIS18A SEM1 ADCY10 RNF220 GSTCD FHL1 TMEM167A PFDN2 CHD8 PCDH9 PTPRN DNAJC28 RPL39 PHF12 C7orf25 MAMLD1 MRPL48 POT1 DCTN1 USP45 CAV1
TENT5A CDC14A MED25 SLC16A7 CASP9 HSF2BP PAPSS1 CHD2 ZNF613 MREG VSIG1 AFAP1 GOLIM4 PHF21A IL11 CSMD2 NCAPH2 COPA ATPAF1 RBM28 NADK2 SZT2 TCHP TBCCD1 TRIM44
ZNF501 SAMD13 UNC13B SLC29A1 TMEM63A PLD1 CROCC2 TOPBP1 NAT10 KLHL28 GOLGB1 TRUB1 RAD54L UNC5B TRAPPC3 SYCP3 TMEM106C SMARCA1 SLC25A5 SPG11 GAD1 GSTO1 CYTH1 UTRN RTL3
CACNA1A ZNF593 TMEM232 EPHA4 GFAP ZNF783 SOX5 ZNF573 WDCP ABCC9 EVI5 CCNE2 PCM1 CACNA1C ITGBL1 EID2 TCEANC2 OR4C3 FSD1L CD99L2 TPTE2 THTPA C14orf119 DNAJC18 LAMC2
CYP1B1 TMEM207 MAPK8 SAP30L AKR1C4 ZNF564 CSTB RNF123 NIPBL BOD1 ZC3H4 STK3 ZNF362 CTDNEP1 MEI1 SENP6 DOK6 PSMB2 ANKRD34A CD163 MTHFD1L NOSIP PDSS2 ZGRF1 RNF217
ACOT7 DCP1B ZNF704 CALM3 COA8 RDX RRP15 TJAP1 APBB3 XKR7 ENSA SETD7 ERLIN2 RBMX2 NTN4 SH3BP2 TBCB VARS2 LYST LEMD1 COL9A2 KIF5B SH3RF2 ITGA5 PPEF1
NELFA ATP6V1D SLC38A9 TTBK1 ATP5MC3 C1QB RAB11FIP5 POU4F2 HBS1L NAGK CAMK2N1 ITGA7 VPS53 BASP1 TATDN2 ZNF260 STK38L OLFM1 PTDSS1 SHISAL2B GNG2 ZNF133 MAP3K7CL MAPK4 QTRT1
EIF2AK2 PDXDC1 ADSS2 SPTBN1 USP24 HMOX2 KRTAP9-4 AGXT2 FBXO33 EPS15 RDH13 MICAL3 FAN1 CCT4 VSTM2B TNFRSF9 TCERG1 NOTCH2NLA SLC39A10 ANKRD63 SSR3 MPDZ MFAP4 COL4A3 RGS2
PLAAT3 ITPKC ESM1 DSTYK RAB34 TMEM231 ZNF875 FAM241A VAV3 FAT1 GATAD2A EIF3B TNFSF8 ARHGAP35 TM7SF3 DAXX RAF1 HS6ST2 CHML FOXN3 MAPK7 RPS6KA6 NPAS3 LRRC27 NR1H3
TRBV25-1 C11orf65 CRBN CRYBG1 TRAV12-1 TRABD2B SLC43A1 XYLB E2F5 CHRM3 CBLB COG5 EXD1 SLC38A1 MDN1 ARMC8 NELFCD SCG2 FAM168A DEFB136 RPA1 AMPD3 LRRC31 ZNF550 PER1
DHX15 CCBE1 NOTCH1 PMS1 DIXDC1 SYNE1 MRPS31 CYTH2 PTGS2 KIF1B ALG13 KDM3A FKBP1A GNA13 CPSF3 EEF1AKMT1 CCDC159 MARCHF8 SDR39U1 THOC6 TCP10L AKAP10 MAP3K12 SLC13A5 KIF17
C8G ZNF654 CSNK1E ACVR2A YWHAH SPECC1 TMEM64 ARHGEF10L SEC61A1 SORBS3 BAZ2B RPN1 HOOK1 MNDA RRP1B SERINC3 DERL2 CPA4 CPNE1 HSD17B11 PLD6 LSR MAZ PLEKHG1 PRCP
WDR19 ESRP2 SPEF1 KDM7A C1QBP NET1 IFT27 ATF2 PDE3B C2CD3 MAN2B1 SON DPCD DLL4 ANKHD1 ADAM22 SLC37A1 FANCM ARHGEF28 MLLT10 TAMM41 RIMS1 SLC25A44 PGBD3 KNOP1
CDK9 APEX1 NR2C2 MTCH1 CYRIB CACNA2D3 DET1 PLEKHA5 KRTAP3-3 TMOD3 HERC4 EBNA1BP2 PCTP ASB3 OFD1 ERBB2 AKAP12 ATG101 NOL4 SPAG17 ERICH6 HMGB1 SHTN1 COL21A1 NTAQ1
C15orf61 CCNK CEMIP2 PAPOLA BCAT1 SECISBP2L TBC1D31 IRX6 ABHD2 SIX1 ASCC3 MED26 CELF6 POLR3A CTNNB1 PAIP2B SCAPER DNAH8 TOP6BL ZNF862 CA13 MRPL4 PRRT2 RRM1 KLHDC3
KRT83 N4BP1 STARD13 MOB3A HARS2 TRPC4 MRPL38 BNIP2 CHMP3 RASL10A WDR25 ASH1L MTNAP1 DDX46 BPTF YTHDF2 MLF2 ECSIT RAN NFASC MCTP1 TAMALIN SNRNP35 ORC4 POLR3G
IL6ST ARPIN-AP3S2 BAG5 DDX52 RNPS1 CXXC5 ABCB4 PPME1 LCOR CBFA2T2 MPP3 ARHGAP42 FUT8 WDR62 HES6 PCMT1 ACR RCC2 TSC22D3 CINP SLC22A1 MATK KCNN1 USP22 RSPO3
ZC3H7B CNKSR1 TRIM47 C8orf89 ENDOD1 LSMEM1 EIF4A2 PDCD2 NAT2 EDARADD TCOF1 FHAD1 SLCO3A1 TOR1A TRIM26 PDXK FOXL1 IFIH1 GTPBP2 RNF44 ANO4 DYNAP NT5DC3 KLHDC9 C1D
USP31 KLRC1 CALHM2 VPS4B CNTROB KLHDC2 ANKS1B LIN28B TRAPPC8 CHUK TRIM29 STKLD1 UBIAD1 MRPS30 UBA2 RFESD BNC2 ANXA6 PXN HOXB3 RAB31 ATMIN R3HDM2 VEPH1 WDFY2
ADGRG1 PPP1CC SLC35D4 C3orf38 VHL MAGEE2 MALRD1 SMO CDK11B HNRNPA1 FGF13 ATAD5 RABAC1 PDLIM7 GALNT10 CSNK1G1 SENP2 PKD1 CSDE1 CDC50A SMAP2 NOC4L MANEA SLC22A5 PTPN9
BFSP1 CCAR2 MACF1 CXCL12 FLT3 DHRS7B ZCCHC2 NDUFV3 SEMA3B KPNA1 UBE2F HPSE2 GPC2 KRT86 LY96 HDHD3 RGS5 PDIA5 ERI2 FLNB KCNA2 UBE2J2 ANP32A ZNF30 SRA1
PSMD3 PPP4R1 TRBV10-2 CRLF3 PTPN21 TMA16 LIN37 B4GAT1 SHOX2 MGAT2 RAD17 WDR20 PDE4D SH3RF1 MTMR9 RPL41 SYNPO SGO1 ZNF280D MORF4L2 NUDCD3 ADTRP GTF2B DMKN TSPYL6
DNAI7 TMEM132B SHMT2 SLC24A5 MFSD1 GLI1 SEC16A LZIC LRCH3 CTIF MAP4K1 DNAI1 DENND1A ZNRF4 NME9 MRPL44 PLEK2 ZFP36 TPM3 IFIT5 MTLN PCNP LGALS4 CDCA7 RPL4
PIAS4 COQ10A POLL USP49 COPG2 METTL13 THAP3 CCSER1 SLC38A10 PON2 KCNE2 CLK1 MCM7 ATP11A FAM177A1 GAS2L1 LMBRD1 CFAP251 TMEM253 ZNF384 BLTP3B GNAI2 ETFRF1 UPF1 CACNG2
SIPA1L2 IGSF9B ITPRIP BRCA2 VPS36 PPP6R1 SLC11A2 TMEM11 IER3 DRC4 ODC1 CYREN GABPA SCARB1 ZNF567 CA2 CD2AP URI1 EEF1D PHTF1 COXFA4 RPUSD4 LPGAT1 DNMT3A CIRBP
CYB5R3 THRA ICE2 LEMD2 OSGEPL1 NUDC CEP128 FLOT2 EGR4 ZNF621 PAWR ACYP1 BRCC3 PCCA TBC1D13 ATOSA CEP19 ATG12 CYP2A6 PRDX2 RABEP2 ZFAND6 UBE2V1 KATNBL1 KIAA1328
ZNF217 IGDCC3 GPR152 RALYL NBPF9 NCKAP5L APP ZBTB32 DHX38 GNAS PABPC4 SMIM8 TEN1 POLE2 SNX8 TAF6 PRR11 KRTAP13-4 FZD8 WRNIP1 ZNF75A NME7 TCF12 ADAM10 SCLT1
PTPRK ABCA4 NDUFA9 COLGALT2 RAD54B MAPKBP1 PPP3CC PDE3A WNT5B ZC3H7A IPO9 RB1 HSD3B7 KAZALD1 ATG4B TTLL7 LARP4B FAM120A NACA ACOX1 TRIM15 RNF207 F13A1 DNAJC19 RPA2
LEF1 CYP11A1 ABT1 LZTS2 LYRM7 SPMIP4 PPM1H DSG2 ARFGAP2 MRPS23 FAM151B TMEM63B MNAT1 ADNP WNT7A PPHLN1 LMNB1 ZNF563 AKIRIN2 BAX LIPN GREB1L PIGH TMEM135 MAP3K14
TNPO1 TNRC6B NHEJ1 RMP64 TAF5L FGD6 RPTOR UTP15 TRAV13-2 HAGHL VSIG10 MANBA ZNF709 INTS9 DNM1L UTP6 LCMT1 ACACA ZKSCAN8 TAF15 BLNK FDFT1 DHX58 SH3BGRL2 CDH4
ZNF623 OFCC1 ISOC2 P2RX2 SCG5 PKN3 MYADM MDM2 OLFM3 RAB43 LGR4 SLC2A1 LPAR5 ATP8A1 PRXL2A SLC41A1 STRA6 PAFAH2 GIGYF2 OGT NTRK2 DPP10 TBC1D32 DDX51 SLC35G1
DMTN STK33 RBFOX2 ZNF283 BAIAP3 KDM5C NDUFC2-KCTD14 SLC13A4 GCN1 ST8SIA1 RESF1 REG4 FBN3 C1orf53 HAUS4 PTGES3 SSBP2 VAV2 XPO6 SYAP1 DCAF15 CDH19 ORC1 VPS35L PISD
RAD18 NR3C1 SLC40A1 IL17B PUM1 SGK1 TPH2 ACOT11 LGI4 PIP4P1 MED15 SART3 ZNF181 ATG5 TMEM59 ADGRL1 SGMS2 TJP2 REXO1 PKD1L2 ARHGAP32 SRSF5 PLAA OLFML3 FGF18
PIN4 LEKR1 YEATS2 SLC41A3 SEMA5B COL4A1 NBPF15 BCCIP KDM6A B2M DGKH SLC33A1 ZFYVE16 DLX1 ZFP64 TRBV12-3 RPL13 TM2D1 TUBB4B RPS6KB1 TRIM28 CCNE1 MCCD1 AFF1 SVBP
NAA16 MOBP SFI1 LRP1B RERE MBP DARS1 ALYREF DNAJB6 GORAB APAF1 RUSF1 OSBPL6 PLCL2 YBEY ZMIZ2 KICS2 AKAP4 DST ZSWIM4 ATXN7L1 NEDD4L TRBV30 MTUS1 RPE65
FBXW5 ZFR DSG1 SH3GLB2 AP1G1 HEXIM1 BACE1 SDSL TUFT1 SIRT6 TSKU MIPOL1 KDELR3 TIPRL KIFBP PRPF18 CALCOCO1 DHDDS DDR2 NRN1 ABTB3 TTC7B KLF3 LCE3E ZNF778
LLGL1 HMBOX1 AP3M2 SUMO2 BCL11A ZNF407 SDHA OCEL1 TNFSF15 IRF9 BCAS1 SPATS2 FYN GLCCI1 ATP6V1H GATAD1 LCE3D KIAA1217 TNIP1 GNG11 NLGN1 STK32A SCYL2 GGA3 ANAPC11
RAD51C DSCAM TMEM9B CHST11 FRA10AC1 NOL9 SDCCAG8 SNAP23 PLEKHG4B LCA5L CIMIP6 ZNF398 SLC22A9 LIN54 SAG G6PD CCND3 NUP160 CADPS USP48 IL36G CRTAP CCR10 HYCC1 PRRC1
SELENOT KCNMB1 PTK2B RASSF9 PHGDH POLR3E NSMCE2 SERPINB2 NDUFAF5 VCP GDF5-AS1 RNMT CPVL DFFB HOMEZ MSRA RWDD4 ZFHX2 GRIP1 PPIA STRAP REEP2 RAD51B FAAP20 STIP1
TADA3 MYL12A CLASP2 OSCP1 C15orf62 HDAC9 TMT1A ZDHHC5 SLC16A9 TARS1 SPRED2 SLC30A7 VSIG2 BRF1 ELAC2 TMEM94 SLC22A4 PEX2 PAK1 CDH1 KCNB1 TRIM2 RAD51AP1 CCND2 HS6ST1
MCCC1 CIZ1 OR13A1 GMNN KIF16B ZNF322 AP5Z1 TRIM24 ARPC4 SPRY1 LRP8 PRRG1 PARD6G PSME2 ADPGK RBMXL1 TESPA1 TLE6 TLE4 ACADM PHLDA1 NADSYN1 MEX3A MRPL36 UPRT
ZFP92 ISYNA1 YIPF6 CHIT1 REXO4 NT5DC1 SMIM9 PRDM1 RASD1 CYP3A4 CFAP210 METTL9 LMNB2 LYPD5 TBC1D1 PEAK1 SEMA3E EEF1E1 ATF7 WDR89 USP30 EEF1AKMT2 MGAT5B TGFA EEA1
FCRL4 FSCB PTPRJ DKC1 ADAP1 SLC39A13 SEPHS1 RBBP8 FGF1 TMEM179B LAD1 NIBAN3 PLK2 SORBS2 SARAF EVI2B IMPDH2 PAXBP1 PDCD4 SGO2 GJC1 TLE3 DUSP22 LAMB1 COG8
SMG5 FADS3 ARF1 RPL3 PGM2 BET1 AP2A1 G3BP1 RP2 TRMT1 BEND6 KRTAP1-3 ALDOA SNTB2 HMOX1 ARMCX4 SLC44A5 PRUNE2 TNRC6A SAMD4B IFT22 HLA-DMB ASH2L RAB21 CTNND2
METTL23 ADSS1 UACA MIR1915HG TMEM72 LNPEP ALDH7A1 ZFC3H1 NEMF SETD3 TRABD CGRRF1 PRKCA CALML3 ZNF555 STUM ZNF846 DHRS13 TRIM11 COL9A1 BRS3 ZNF383 DDX41 PLS1 FIS1
BHLHE40 MTSS1 IQSEC1 CADM1 WAC FNBP4 CCR2 GLYCTK METTL1 ACSL4 CFLAR SLC38A5 DLGAP4 MAST4 CHFR POLR3F ANKAR PPFIA2 CCDC167 PPP1R12A TTLL6 IMP3 ZNF26 SLC15A2 ASAH1
GARRE1 ELF3 TBX18 FAM117B LRP5L BCL10 CLECL1 MATR3 MAPK8IP1 ADRA2A GJE1 RNH1 COPS4 LARP6 SLC26A5 FBXO16 RNF24 FEZ2 DEFB126 BBS4 AP1AR BRIX1 ISLR2 CLNS1A PGM3
CHSY1 CELF2 NFATC3 AKT2 TANC1 FBN1 THAP12 PSMB9 ADIG LCT FBXO15 NFE2L1 PLEKHF1 DIAPH1 EIF3G CLIP1 SNAPC3 EHBP1 RAB27A EFHC1 RALGPS2 NOL11 TFE3 HMGN4 MRPL46
RAD1 TRIP10 ZNF263 ZNF345 KLF11 BMP6 ST6GALNAC2 NUDT4B ZNF292 SRPK3 KCTD16 CDCA2 YES1 SENP8 EFNA5 PRPSAP2 ALG5 CTDSP2 SCAMP5 MARCHF2 ATP6V1A KLKB1 BTF3 YIPF5 LCORL
HDLBP NAA40 ZNF548 RUFY4 RXRG TNPO2 ITGA3 MINPP1 CEP350 PLCB1 PHB1 TOGARAM1 FARP2 ZNF536 TGFBR3 XPOT RGS12 NEK7 REEP4 HDGFL2 HOGA1 CDCP2 TRMT2B THRAP3 RPL13A
TMEM98 LIFR MYO1E COL10A1 DCLRE1C C18orf32 RNF214 GINS3 ACTN3 ZNF879 PRKAB1 PXT1 NIBAN2 EIF2D HRH1 LARS1 STK11 FAAP100 PTCD1 PZP RTN4 PRC1 FOXP2 ZFAND4 CLDND2
ADAMTS10 CPAP SELENOP NDUFA12 SAXO5 CCSAP EMB CCL2 PUF60 FZD6 PLXDC1 SART1 RABEPK SERPINB1 ANKS3 CHCHD1 HOMER1 CACYBP SRRM1 ZNF585A PPP1R37 TLN2 ZER1 ZNF540 FMN2
NUDT21 ATXN2L PARPBP SMARCD3 SLC39A14 EP400 CD37 PSD3 TBC1D21 MAPK3 BBS10 ZNF614 COA1 MDC1 DPH5 DNAH14 BACH1 AARS2 CD164 ARID4B ATAD2 ARB2A ARHGEF33 RRAGB ATP5MK
ATP5F1B MMRN2 ERAP1 SYNJ1 GALK2 USP54 AREG FADS2 NELFE FAM234B LRRIQ3 THOC1 GRM8 XAB2 OR4K1 CPSF4 FNTB DDIT3 ASPHD2 SEMA4F TZMP1 CAVIN4 HDGF PIM1 BCL2L13
RPL27 ZNF155 DENND5A POP5 FUNDC2 AREL1 LGALS1 ABCB8 FBXO27 NDUFC2 ANGPTL2 FAM185A SPRYD3 TMEM69 C14orf93 ZMIZ1 FFAR2 NPHS1 DNASE1L1 CAST LOC114841037 CCDC25 GATM SYTL4 TXNDC12
LY6G5B CHMP4B KLHL23 CHD3 KRTAP9-3 PNP ZNF529 TEAD1 SPATA1 NRDE2 PCGF5 KDM5A LYLDT1 GRM3 TBX3 PSMD6 ZNF224 STMN3 RPL37 RASSF8 SUMF1 TET2 EPC1 PASK AATF
MBTPS1 DPP3 DROSHA INTS14 SNX24 GSKIP TRBV18 GSTK1 RGS10 ADAMTSL5 GAP43 LTBP1 SPECC1L ERICH3 AKAP1 TTC33 CREM ROS1 ZNF644 PRAMEF1 SPATS2L NDST2 UBE2F-SCLY MYZAP NLRX1
FAM20B C8A CCDC88C DDX60L DGUOK SIRAL2 WSB1 ZSWIM2 SETD9 SNUPN GNG4 IFNAR2 SLC25A42 DDX17 WT1 IGSF8 TAAR1 PRPF38B HOXB9 NDUFAF6 ZNF146 ANGPTL4 ADGRG7 NOP2 IFI6
NLRC5 ZDHHC13 SF3B2 TK2 PEPD PARP14 PHLDA3 SLC4A9 CHKB NCAPD3 EIF2AK1 PITPNB TENM3 BCAS3 SCAF11 JMJD1C TP53I13 KALRN TMBIM4 CHRNG NLK CNOT6 JOSD2 BTBD7 SLC38A6
STRN4 KLHL8 PPP1R36 DICER1 SELENOF GAPDH TTBK2 ACBD7 NSUN4 MED7 EPS8 TM2D3 SVIL SHLD2 CENPQ MAK16 ZNF382 IFT88 GTF2H5 RBM39 C2orf76 SEC61A2 RUNDC3B GTF2I VGLL4
TXN2 MALSU1 TBCA PCOLCE2 CACNG8 SDHAF4 SPTB GSE1 ID4 DPM1 GMNC MEGF8 RPAP2 IFRD1 USP7 HAUS6 VDAC3 POLD3 CHI3L1 PAFAH1B1 MB21D2 TAF12 SYT1 UBXN11 SMG6
CLCN1 MAGED2 ZNF584 SYT17 FYB1 ANG ZDHHC1 PHTF2 TRAM2 OR4D2 ATRIP CDC73 PUS7 HMG20A WNT2 PTPN2 ETNPPL SFR1 TMEM263 FRG1 MIS12 COX8A HMGCR TBC1D10B INSR
CUL2 GOLGA5 CNOT7 PEX3 LRRD1 HGS GCNT2 SURF4 TYSND1 TTC23 GNA14 APBA3 ZNF787 TXNDC2 RERG OLIG1 AQP11 NOL3 RNF141 MBNL3 CLCN5 CA11 PDE10A ARHGAP10 PARP12
ACAA1 CFAP43 ATG16L2 ADGRL2 CDC42SE2 HNRNPF SMIM7 LAMP1 LIN52 DCUN1D2 PLEKHA8 TXNIP OTULIN ZCCHC12 NUDT4 RXRA ZBTB4 ART5 KIF23 GPAM AXDND1 MEIS2 MBOAT1 COPS3 SPEG
ICA1L SPIRE2 IDH3G SESN1 PSIP1 C13orf46 BRPF1 DPYD C2orf92 PRSS16 DPF1 RBM12B IDE ZFP57 IGSF5 BAG6 NRCAM HDAC2 ZNF592 NUTM1 FOLR2 LLGL2 SRPRA CPNE8 PLEKHG2
H1-2 ATP6AP1L ASL TRIM35 TSC22D4 TRAPPC11 MAPK14 ATXN1 MOK TMEM105 ARSG SEH1L TSC2 LY6K OTUD3 CFAP74 VEZT IRGC A4GNT TMEM97 NOD2 TRPM7 BTN3A1 ARHGEF11 TRMT44
PCDH1 CBX1 FOXP1 SEMA4B KCNN2 EMC3 ABCC8 ACSS3 PPIP5K2 STX3 CEP170 PIP5K1B SERPIND1 XPC CFAP54 MIDEAS VOPP1 SNX14 ARPC4-TTLL3 KANK1 RAET1G RALBP1 RCOR1 CCN1 KANSL1
DNAJC6 ANKRD6 POC1B-GALNT4 RPL17-C18orf32 TUBE1 TMEM271 COL12A1 CRISP1 COQ2 C14orf180 PRSS12 KANK3 CD55 TMEM256 EPG5 ANKRD20A4P YIF1B ATE1 PLEKHH1 HLCS WNT7B SUSD2 MARCHF6 LTBP4 KANK2
ADSL RGMA SDK2 EXO1 EIF2AK4 TMEM101 NSD3 CTNNBL1 PUS10 PHLDB1 KANSL2 TBC1D2 NVL PYCR3 KLF7 CLTA NUP214 KCNJ15 CASP6 H4C1 DNAJC17 KHDC1 MST1R ZNF461 BCL7C
KCNMA1 UBA6 CTNNBIP1 TSPAN7 ODAD4 ENPP1 OPTN COL26A1 AKAP13 MROH7 FAM13C IFFO2 MAGI2 PIERCE1 TTC5 RGL1 CORO2A SEZ6L2 ZNF233 KCTD2 SLC16A11 ARL10 TFB1M INTS15 PIK3C2B
DCUN1D5 EIF5A GNPDA2 OR6K2 GRK4 SLC44A2 RNF130 SSBP1 PDE11A FBXO5 INPP5K CDH6 SESTD1 TLX1 ATP1A1 TREX1 MYBPC1 PIGW UBC STX6 AVPR1A ATP6AP2 CENPI SERPINA7 LNX1
AK3 POLR1C ARRB2 DQX1 MVB12A TAF4 FXYD6 RFPL3S SLC25A38 TBC1D17 TDP1 ZNF790 C6orf58 SCN3A ZFAND3 TWIST1 CCDC186 MPHOSPH10 BCLAF1 HEY1 HDGFL3 MRPL54 ZFHX4 ZC3H11A DUSP10
HCFC2 POC1B USP39 UGT8 NCOR1 CCNL2 SPRTN GOT2 TMEM256-PLSCR3 NOP10 HOXB2 PTH2 NR3C2 CFAP418 SRRT SRP19 DLD ZNF683 POLR3C YY1 SLC30A5 SMIM29 GFRA2 INSC SRRM2
LPCAT4 NXT2 SERTAD4 WLS LAMB2 JARID2 TRIM36 C8orf76 HIF1A HSD11B2 PIK3C3 TARDBP ENY2 VWDE HEATR1 HK1 ADORA1 RBM15 SMIM35 BTK DCC CNTN3 GTF2H1 ILDR2 CENPV
CPA3 INF2 TTC19 DPY19L4 HDAC6 YIPF3 TTI2 COL1A2 PFKP NONO XRCC4 DNAJB2 SEC14L2 PSORS1C1 PYCR2 FRRS1 SMIM23 DNAH2 ERVFRD-1 KRTAP9-8 SBSPON RPS6KC1 MORN5 GDNF NFATC4
EHHADH UFSP1 TULP4 TACC1 TOM1L1 RMND5B SLC36A1 ASB5 RPL17 PSMC4 PLXDC2 SYN3 SEMA6C IBTK TXNL1 CFDP1 POGZ SASH1 SAP30 ZNF587B SMAD2 HADHA ANKRD11 BCL7B IFT80
FAAH ATP11C BCR PCDHGA8 TPM4 IL5 TMEM38A ZFYVE9 LRRC40 MST1 NPC1 HSD3B2 TMTC2 FAM20A SPZ1 NR2F1 ZNF558 SMAD4 KCNQ2 CACFD1 ERMP1 IRAK1BP1 PSME1 C1QTNF1 PLEKHG5
TAGLN HSD17B2 TMEM114 SCFD1 PCNX2 POLR1D NAALADL2 TMEM79 AARSD1 ERCC6 ABCF1 WDR43 PRRT1 CBLN1 RANBP3 YPEL2 TIMM10B MEX3B MECP2 FHIP2B ITSN1 RFX5 BLK TIAM1 MYO19
POPDC3 PDE4B PPP1R8 GNPTAB PRPS1 TRBV7-6 TOX3 BCAR1 SLC2A11 MARCHF10 BCAP29 SLC4A1AP GTF2H3 SDCBP2 TSC1 CYP26A1 HSPA6 LDLR TRIM23 COMMD1 ATP6V1G3 TMED4 SPOPL ADAMTS6 PHIP
WASHC4 CHD7 SEMA7A SRRM3 PRRC2B SMG8 RPL27A BMX RBM27 TP53I11 ZNF800 ZFP69 PMP22 DAPK3 FBXO9 PHF1 SACK1D SEMA6A CNOT11 ENTREP1 PTPN1 RAB1B PIP5K1A LITAF TPD52L1
PRMT5 SNRNP40 GLUL CHP1 SCAF4 CACNB3 SLC23A2 LRP6 FLI1 MOSPD2 TNRC6C CNOT10 CCNB3 ZFP62 PEDS1-UBE2V1 RC3H1 A2ML1 PRR7 ZNF608 PSRC1 GPR158 MCC TLCD3B NOP53 PRKAG2
CCDC12 ZNF638 URB1 ZBTB35 GNL2 C11orf16 H2BC12 BTAF1 ZNF487 MAP3K13 STIM1 BIN1 ZSWIM6 MAN2C1 ZNF689 COPG1 TRADD HMGA2 CDIP1 CASTOR1 SLC38A11 CDK5RAP3 RELL1 ILF2 ARID1B
COQ10B PDGFC UMODL1 EFR3B FAM120AOS EFCAB13 RBBP9 UNK NICN1 SLC24A1 PSTK FAF1 ITGA11 WBP4 LMF2 GCFC2 TTF2 MAP2K4 SETD5 FAM227B SRSF3 ERLIN1 PHF19 BIRC3 SP2
DEFB118 EFCAB14 PIK3CB ANKRD26 SLC4A11 ZNF444 STX18 CYP2C9 PGF CD300LG DOK1 PIWIL2 MED23 SCN8A FGF9 NEUROD2 TRMT9B TOMM34 TRIM9 EPB41L2 ZNF202 B4GALT2 HNRNPUL2 SLIT2 DTNA
FAM107A NDUFS2 HNRNPLL ZNF620 C1QL3 SIRAL1 CEP83 GRIA1 BCAR3 EFCAB10 CSF3R MAPK1 CCNH TCTN1 TRMT13 ERG ACTN1 GPANK1 EML1 ZFAND2B ASXL1 AMT AKT1S1 FAXDC2 FIBIN
DENND4A UXT RACGAP1 PDHA1 POLD1 SNX3 RNF113A UBE2B PHF20 ZNF211 BBOX1 TFAP4 SEC14L1 CAPNS1 PRSS27 NR4A1 EVL KBTBD3 FKSG49 AVPR1B DCAF8L2 PTPRA OR2J2 ST18 PTPN7
RCAN1 SH3YL1 NBPF1 DDX50 HERC5 PSMC6 SGIP1 RASGRP3 SLC38A2 CRIP2 S100A4 TLE5 POLG SCO2 ARHGEF37 AZIN1 DDAH2 XRN1 MED13L GPR174 FUZ AKR1B1 MYCL LARP4 PBK
CLTC TACR2 SH3BP5 STXBP1 HSPG2 NLGN2 NUP88 TMEM183A KANSL3 AHNAK SLC20A2 ANKRA2 PIK3R4 MTFR1L LXN DZANK1 NFIA DNAH17 TTC12 ZFAT WHRN FRMPD1 PRIM2 C22orf39 MTMR4
HFM1 TCF7 NCAPG2 ACTR8 UBQLN2 RUNX1 RAB6C ATP6V0A1 CYP19A1 TARBP2 SULT2B1 MBIP TUSC1 NCAM1 KRT36 TEFM TRIO FAM91A1 RUFY3 WDPCP ARHGEF2 HARBI1 BAHCC1 REXO2 ADGRV1
CCNI KIZ HPGD IFNLR1 YARS1 PDZD4 MT-ND4L JADE3 PARP6 MTCL2 HACD3 RHPN2 KCNIP1 HAS3 EHF FYB2 CEP57L1 TSPAN19 CANT1 TNFAIP1 PSME4 TBCD PYM1 LMO7 SULF1
ATRAID PAN2 CDK6 AAGAB NRDC WBP2NL PLLP ZSCAN5A SERPINF1 NUPR1 NDUFAF4 NUF2 PCSK1 EHMT1 PHF10 CFAP206 LRRC2 CXCL2 JAK2 TEKT1 RPS16 TMBIM6 AMER3 WDR37 CNTN4
HOXA1 RINT1 HECTD4 ITGB4 MBOAT7 MRPS7 JMJD6 MTMR12 ADORA2A HSPH1 TSHZ3 SEC62 MVP TEX264 CNOT12 PCYT2 HELB SYT5 ZNF510 MAP7D3 SPOUT1 FNIP1 SPATA6 PRELID3A PRIMA1
NSA2 MARS1 XPO5 DUSP13B PRKG2 BRD8 GARIN2 YTHDF1 PALS1 FEM1C SERPINB7 EIF4G1 POLK HOXA9 HOXB5 ZNF219 NECAB1 FASTK FTL CD82 TRIM13 C10orf120 CNKSR3 SCYL3 PDZD2
IQSEC2 ACBD6 GDAP2 CTSS KRTAP6-3 LYRM9 TRPV4 DEPDC1 CENPM C3orf80 LOC645967 FRMD4B CUTA ANKRD18A CDH24 MFF FUBP1 SREBF1 ZNF19 VPS16 GMPPA ESCO1 ZNF285 PDLIM1 EME1
LBHD1 WWP2 ZNF670 MAP2K3 TK1 ESR2 EPS8L2 MYD88 FOXP3 CENPT RESP18 MIB2 COG3 ASNS UBXN2A CDNF PSMD2 AFDN MAT2B RAB11A TUBGCP6 LONP1 RHOA TTC3 CENPS
SUOX GMDS CEP85 PAFAH1B3 CRIPAK LMF1 CAB39 ATP1A3 SLC52A3 TDO2 RILP FBXW8 SLC45A3 DNAJC7 PIERCE2 HMGCS1 PNISR FOXA1 GLT8D1 PDCD5 ARMC3 SMIM26 PLPP4 PAG1 MTHFD2
CHURC1-FNTB IKBKB PRCD GRAMD1A MON2 CD160 MTRR ATP1B1 GUSB MAPK8IP3 TUT4 MCM5 NOC3L LUC7L2 PGBD5 BBC3 RBMS2 LUC7L ZNF76 APBB2 INHBE PCLAF DNAJC4 ZNF45 PLEKHA7
UBD CAB39L CDK5R1 ZNF670-ZNF695 IVNS1ABP GCNT1 RAVER2 LYRM1 TNFSF4 CDKN2C MLH3 DNASE1 SDE2 ESCO2 ABCC10 CGGBP1 RAB4A PAPSS2 RNF135 ARHGAP28 TBC1D7 CHURC1 COQ8B FAM53C ALPK1
VPS37A EEF1AKMT3 CDKN1B CPT2 RNF150 CCDC77 USP3 CPEB1 NFKB2 CDYL CRYZL1 WDR76 LRAT CABP4 EPHX4 SMTNL2 ITGAL SYCE1L DGKA ZZZ3 CTNNA3 SRR ZNF585B PGC TRMT11
UBAP2L MYG1 UQCC4 MYO1H MRM2 PPP4R3A POLD2 LGALS7 SPG7 COX6B2 A2M UBE2O SMAD1 CDKN2B DNAJC16 DIAPH3 PRKAG1 FAM13A TDH ANKRD24 ANKRD18B DPY30 SLC6A13 PLAUR NUBPL
LTB MED8 ELOVL6 SBF2 BTN3A3 TTLL3 TGOLN2 ZFP14 TAPT1 RPL39L EEPD1 RUNX1T1 AP5M1 CACHD1 WDR90 CSNK1G2 TBC1D15 NME4 R3HDM1 CFAP97D1 VARS1 TMSB10 PSMD9 PDK2 CLUH
RAPGEFL1 ABHD16A DDB1 FEM1B SREK1 C12orf57

Transcription factor: ZNF449 (zinc finger protein 449)
